Organism: Homo sapiens
Source: Harmonizome dataset DisGeNET Gene-Disease Associations
Set type: disease
Association: gene-disease associations curated from genetic association studies
Measurement: genetic association by data aggregation from genome-wide association and other genetic association studies

Genes (9):
CHMP4B, GJA3, PLXNA2, CRYBA1, CRYAB, PITX3, HP, CRYGD, PEX5

Gene set: Polar Cataract
A type of Congenital cataract in which the opacities occupy the subcapsular cortex at the anterior or posterior pole of the lens. (Human Phenotype Ontology, HP_0010696)
Link: https://www.disgenet.org/browser/0/1/0/C2025392
